# abnormal mitotic centromeric sister chromatid cohesion

Organism: Schizosaccharomyces pombe
Source: PomBase single-locus phenotype annotations

A cellular process phenotype in which cohesion between centromeres of sister chromatids is abnormal during mitosis.

Genes whose perturbation gives this phenotype (2):
- psc3 (mitotic cohesin complex non-SMC subunit Psc3): psc3delta (deletion, cell growth assay) PMID:11069892
- rad21 (mitotic cohesin complex non-SMC subunit Rad21): rad21-K1 (unknown, Not assayed or wild type, microscopy) PMID:10779336; rad21-K21 (unknown, Not assayed or wild type, cell growth assay) PMID:11069892

Further genes annotated to more specific terms (13):
swi1, cid12, snf21, chl1, mcl1, swi6, sgo2, pst1, swi3, eso1, pds5, mis4, ctf18

Identifier: FYPO:0000459
Synonyms: abnormal centromeric sister chromatid cohesion during vegetative growth; abnormal mitotic sister chromatid cohesion at centromere; abnormal mitotic sister chromatid cohesion, centromeric; abnormal sister chromatid cohesion at centromere during mitosis
Parent terms: is a abnormal cellular process during vegetative growth; part of abnormal mitotic sister chromatid segregation
Child terms with annotated genes: decreased mitotic centromeric sister chromatid cohesion (13)
